Organism: Homo sapiens
Source: CellMarker 2.0
Tissue: Skin
Condition: Squamous Cell Carcinoma

Marker genes (2):
- CLEC4C (C-type lectin domain family 4 member C): experiment (PMID 32579974)
- IL3RA (interleukin 3 receptor subunit alpha): experiment (PMID 32579974)

Cell type: Plasmacytoid dendritic cell(pDC), Skin, Squamous Cell Carcinoma
Cell Ontology: CL:0000784
Papers: Multimodal Analysis of Composition and Spatial Architecture in Human Squamous Cell Carcinoma. Cell 2020 (PMID 32579974)
